# cataract 22 multiple types

Organism: Xenopus tropicalis
Source: Alliance of Genome Resources disease annotations
Evidence codes: IEA electronic annotation

A cataract that has material basis in heterozygous or homozygous mutation in the beta-B3 crystallin gene (CRYBB3) on chromosome 22q11.

Associated genes (1):
- crybb3 (crystallin beta B3): implicated via orthology, IEA based on CRYBB3 (Hsa)

Identifier: DOID:0110268
Synonyms: Cataract, Congenital Nuclear, Autosomal Recessive 2; CATCN2; CRYBB3-RELATED DISORDER; CTRCT22
Parent terms: is a autosomal dominant disease; is a autosomal recessive disease; is a cataract; is a Hereditary Eye Diseases
